Organism: Drosophila melanogaster
Source: Gene Ontology annotations
Aspect: biological process
Evidence codes: IMP mutant phenotype

Genes annotated directly (10):
- Rab11 (Rab11): involved in, IMP PMID:17914057
- pav (pavarotti): involved in, IMP PMID:14517316
- Cog7 (Component of oligomeric golgi complex 7): involved in, IMP PMID:22946051
- vib (vibrator): involved in, IMP PMID:15004238
- ghi (ghiberti): involved in, IMP PMID:15004238
- fws (four way stop): involved in, IMP PMID:15004238
- Sec8 (Secretory 8): involved in, IMP PMID:15004238
- brun (brunelleschi): involved in, IMP PMID:15004238; IMP PMID:19934220
- fwd (four wheel drive): involved in, IMP PMID:15004238
- Exo84 (Exocyst 84): involved in, IMP PMID:15004238

GO term: actomyosin contractile ring contraction
The process of an actomyosin ring getting smaller in diameter, in the context of cytokinesis that takes place as part of a cell cycle.
Identifier: GO:0000916
Synonyms: actomyosin contractile ring constriction; contractile ring contraction involved in cell cycle cytokinesis; cytokinesis, actomyosin ring contraction
Parent terms: is a contractile ring contraction; part of actomyosin contractile ring organization
